Urachal cancer
Homo sapiens, Enrichr library Rare Diseases AutoRIF ARCHS4 Predictions

Set type: genes associated with a disease
Resource: https://amp.pharm.mssm.edu/geneshot/

Genes (200):
APH1A LAMB1 SH3BP4 CAPN5 BLTP2 PTPN11 PTPRK TM9SF3 CDH17 CALD1 PRR15L PDGFRB FCGBP PTPN13 FKBP9 MYOF COL1A1 COL12A1 HUWE1 MED13 CANX TRIP12 HEG1 PRRX1 ANKRD50
LRP1 ANKRD52 ADAM9 CHPF2 COL1A2 FAM168A RALGAPB ARFGEF2 TMEM131 LAMB2 HNRNPU SH3D19 ACTN4 KDM5C ANTXR1 EXT1 TRRAP LAMC1 MTCL2 LIMA1 GTF2I LOXL2 GNA11 RAD23B BCAR1
NIBAN2 CTNND1 CDH11 LMO7 SH3PXD2B COL6A3 TRAM2 GTF2IP4 MXRA8 PXDN FAM3D CKAP4 KRT20 SERPINH1 ITGAV TPM4 FAM168B AKT1 PTK7 WDFY3 COL6A2 RRBP1 MRC2 PRRC2B SLC39A7
SELENON SASH1 SEC61A1 SPTBN1 ARCN1 FRMD6 KDELR2 COL5A2 DST SPTAN1 ZDHHC5 GPR107 APP ADGRA2 COL3A1 PANK3 NBL1 SEC16A SH3PXD2A ABL1 DCHS1 MYO1D TJP1 ATP2B4 AFAP1
GOLM1 UBE2H NID2 DYNC1H1 MYO1B CANT1 UBP1 LTBP2 PIP5K1A SEC24D LASP1 MLEC DVL3 ABHD17C ZNF664 GNB1 SNX33 ISLR CLTC MXRA5 FKBP10 DDR2 CLIC4 COL6A1 NDST1
TIMP2 EPB41L2 ATP8B1 FAM120A TRIO ARHGAP35 TANC1 PURB MMP2 EPCAM AEBP1 FSTL1 GANAB LGALS4 TEAD1 EVC MYH9 NOTCH2 LTBP1 TCF20 PARVA CTNNB1 NEO1 ADAMTS2 LOXL1
AFF4 MYO5B CNOT12 ARHGEF17 DOCK1 ERBIN FERMT2 EFEMP2 ZFP91 SCARB2 TSPAN8 TAOK2 CTNNA1 TNC ADCY6 COL16A1 KIRREL1 GNG12 KIF5B MYO1C CDC42BPB MTMR11 CDC50A EMILIN1 LOX
ITGB1 GPA33 ARHGEF11 CREB3L1 BPNT2 MACF1 ZDHHC20 ACTN1 PLXNB2 BMPR2 PLCB3 NCKAP1 FLNA YAP1 HDLBP SP1 SPARC CDC42EP5 IPO7 NFATC4 FBN1 ZC3H7B PCDHGB5 CALU PCOLCE
